microRNA set: RP5-858B6.3
Species: Homo sapiens
Database: miEAA, NPInter mature

microRNAs (1):
hsa-miR-106a-3p
